Organism: Xenopus tropicalis
Source: Gene Ontology annotations
Aspect: molecular function
Evidence codes: IEA electronic annotation

Genes annotated directly (1):
- tkt: enables, IEA

Further genes annotated to more specific terms (4):
LOC105947067, taldo1, tktl2, hacl2

GO term: transketolase or transaldolase activity
Catalysis of the transfer of an aldehyde or ketonic group from one compound (donor) to another (acceptor).
Identifier: GO:0016744
Synonyms: transferase activity, transferring aldehyde or ketonic groups
Parent terms: is a transferase activity
Child terms with annotated genes: acetolactate synthase activity (1); transaldolase activity (2); transketolase activity (2)
